Organism: Homo sapiens
Source: Human Phenotype Ontology gene annotations

Genes with this phenotype in their diseases (43):
- ABCC2 (ATP binding cassette subfamily C member 2): Dubin-Johnson syndrome (ORPHA:234, very frequent); Dubin-Johnson syndrome (OMIM:237500)
- AKR1D1 (aldo-keto reductase family 1 member D1): Congenital bile acid synthesis defect type 2 (ORPHA:79303, frequent)
- TFAM (transcription factor A, mitochondrial): mitochondrial DNA depletion syndrome 15 (hepatocerebral type) (OMIM:617156, 1/2)
- MYO5B (myosin VB): cholestasis, progressive familial intrahepatic, 10 (OMIM:619868, 4/4)
- MPV17 (mitochondrial inner membrane protein MPV17): mitochondrial DNA depletion syndrome 6 (hepatocerebral type) (OMIM:256810, 9/12)
- TNPO3 (transportin 3): Primary biliary cholangitis (ORPHA:186, very frequent)
- GLRX5 (glutaredoxin 5): sideroblastic anemia 3 (OMIM:616860)
- SLC2A1 (solute carrier family 2 member 1): Hereditary cryohydrocytosis with reduced stomatin (ORPHA:168577, occasional); Stomatin-Deficient Cryohydrocytosis with Mental Retardation, Seizures, Cataracts, and Massive Hepatosplenomegaly (OMIM:608885, 1/1)
- POU2AF1 (POU class 2 homeobox associating factor 1): Primary biliary cholangitis (ORPHA:186, very frequent)
- LYN (LYN proto-oncogene, Src family tyrosine kinase): autoinflammatory disease, systemic, with vasculitis (OMIM:620376, 1/1)
- NR1H4 (nuclear receptor subfamily 1 group H member 4): cholestasis, progressive familial intrahepatic, 5 (OMIM:617049, 4/4)
- SLC51A (solute carrier family 51 member A): cholestasis, progressive familial intrahepatic, 6 (OMIM:619484, 1/1)
- GBA1 (glucosylceramidase beta 1): Fetal Gaucher disease (ORPHA:85212, frequent)
- SLC17A5 (solute carrier family 17 member 5): free sialic acid storage disease, infantile form (OMIM:269920)
- MMEL1 (membrane metalloendopeptidase like 1): Primary biliary cholangitis (ORPHA:186, very frequent)
- IL12RB1 (interleukin 12 receptor subunit beta 1): Primary biliary cholangitis (ORPHA:186, very frequent)
- IL12A (interleukin 12A): Primary biliary cholangitis (ORPHA:186, very frequent)
- POLG2 (DNA polymerase gamma 2, accessory subunit): mitochondrial DNA depletion syndrome 16 (hepatic type) (OMIM:618528, 1/1)
- ROBO1 (roundabout guidance receptor 1): neurooculorenal syndrome (OMIM:620305, 1/1)
- TNFSF15 (TNF superfamily member 15): Primary biliary cholangitis (ORPHA:186, very frequent)
- ATP8B1 (ATPase phospholipid transporting 8B1): progressive familial intrahepatic cholestasis type 1 (OMIM:211600, 33/33); benign recurrent intrahepatic cholestasis 1 (OMIM:243300)
- BAAT (bile acid-CoA:amino acid N-acyltransferase): bile acid conjugation defect 1 (OMIM:619232, 1/7)
- SLCO1B1 (solute carrier organic anion transporter family member 1B1): Hereditary Hyperbilirubinemia (OMIM:237450); Rotor syndrome (ORPHA:3111, very frequent)
- INSR (insulin receptor): Donohue syndrome (OMIM:246200, 3/3)
- KIF12 (kinesin family member 12): cholestasis, progressive familial intrahepatic, 8 (OMIM:619662, 2/3)
- VIPAS39 (VPS33B interacting protein, apical-basolateral polarity regulator, spe-39 homolog): Arthrogryposis-renal dysfunction-cholestasis syndrome (ORPHA:2697, frequent); arthrogryposis, renal dysfunction, and cholestasis 2 (OMIM:613404)
- UBR1 (ubiquitin protein ligase E3 component n-recognin 1): Johanson-Blizzard syndrome (OMIM:243800, 1/1)
- PKHD1 (PKHD1 ciliary IPT domain containing fibrocystin/polyductin): Caroli disease (ORPHA:53035, frequent)
- OTC (ornithine transcarbamylase): Ornithine transcarbamylase deficiency (ORPHA:664, occasional)
- SLCO1B3 (solute carrier organic anion transporter family member 1B3): Hereditary Hyperbilirubinemia (OMIM:237450); Rotor syndrome (ORPHA:3111, very frequent)
- IRF5 (interferon regulatory factor 5): Primary biliary cholangitis (ORPHA:186, very frequent)
- PEX2 (peroxisomal biogenesis factor 2): peroxisome biogenesis disorder 5A (Zellweger) (OMIM:614866, 1/4)
- IFT56 (intraflagellar transport 56): biliary, renal, neurologic, and skeletal syndrome (OMIM:619534, 6/6)
- SLC25A13 (solute carrier family 25 member 13): neonatal intrahepatic cholestasis due to citrin deficiency (OMIM:605814, 3/3)
- WDR83OS (WD repeat domain 83 opposite strand): neurodevelopmental disorder with variable familial hypercholanemia (OMIM:621016, 4/11)
- ABCB11 (ATP binding cassette subfamily B member 11): progressive familial intrahepatic cholestasis type 2 (OMIM:601847); benign recurrent intrahepatic cholestasis type 2 (OMIM:605479)
- SPIB (Spi-B transcription factor): Primary biliary cholangitis (ORPHA:186, very frequent)
- KLF1 (KLF transcription factor 1): congenital dyserythropoietic anemia type IVb (OMIM:620969, 8/8)
- PEX14 (peroxisomal biogenesis factor 14): peroxisome biogenesis disorder 13A (Zellweger) (OMIM:614887, 1/1)
- HSD3B7 (hydroxy-delta-5-steroid dehydrogenase, 3 beta- and steroid delta-isomerase 7): congenital bile acid synthesis defect 1 (OMIM:607765)
- PSKH1 (protein serine kinase H1): cholestasis, progressive familial intrahepatic, 13 (OMIM:620962, 1/1)
- VPS33B (VPS33B late endosome and lysosome associated): Arthrogryposis-renal dysfunction-cholestasis syndrome (ORPHA:2697, frequent); arthrogryposis, renal dysfunction, and cholestasis 1 (OMIM:208085, 62/62); Progressive Familial Intrahepatic Cholestasis 12 (OMIM:620010, 3/3)
- IARS1 (isoleucyl-tRNA synthetase 1): growth retardation, intellectual developmental disorder, hypotonia, and hepatopathy (OMIM:617093, 1/1)

Phenotype: Conjugated hyperbilirubinemia
Identifier: HP:0002908
Synonyms: Direct hyperbilirubinemia
Parent terms: is a Hyperbilirubinemia
